# SP110 (SP110 nuclear body protein)

Organism: Homo sapiens
Source: ChEA3 tissue library, upper GI
Content: genes co-expressed with the factor in samples of this tissue

Co-expressed genes (300):
HSPB1P1, OR2A42, RP11-1070B7.1, AC007875.2, RP11-624D20.1, SHISA7, OR2A1, CTD-3035D6.1, H2BC27P, ENO1P2, RP11-1036F1.1, RP1-232L22__A.1, PSMA2P3, BAAT, DUTP8, NPM1P4, SERPINB6, RP11-317G22.2, RP11-200A13.2, GLUD1P6, MRPS17P1, SNRPCP8, RPL35AP35, RP11-572F4.1, HLA-DRB6,
NMD3P1, SMIM35, TLE1P1, PA2G4P4, RP11-463O9.1, NF1P8, SPDYE7P, SIRPB1, AP000721.4, ZSCAN32, HTRA3, STEAP1B, TSPAN10, SURF2, FABP5P2, COLEC10, EIF2S3B, PEX1, RP11-864I4.1, EXTL1, RP11-16E23.4, HGF, VPS4A, AGAP5, CISH,
RPL36AP51, ETV2, RPL13AP23, AP000361.2, SPDYE12, RP11-204M4.2, RPL23AP34, MIA, RP11-490K7.4, RPL7P20, EMP3, TRDC, NDUFV2, RPL5P25, RPL23AP2, EEF1GP8, IFITM3, RP11-270C12.3, RP11-15H20.8, RP11-244E17.1, DEFB109D, MT1M, GABPA, PSMB8, MRPL36,
SLC44A3-AS1, IFNG, ANKRD20A18P, CHMP4A, CZIB, PRIM2, RP11-157L10.1, SUGT1P1, AGAP10P, RPL7AP34, ACSM5P1, SLCO5A1, HOXB2, RP11-255H23.2, PSMB9, TMEM100, IGLL3P, SEC22B, PDE11A, ESRRAP2, SLC26A4, EIF4ENIF1, RPL23AP58, AL365273.1, CTD-2503O16.1,
RPS5P2, RP11-419C5.2, ABCB4, LMO7DN, RPL23AP25, ANKRD62P1, SSX5, RPL29P30, MT1A, RP11-111F5.5, RP11-140L24.3, RP11-106J23.1, SMIM26, RELT, F11, RNASE2, INHBE, MRPL35P3, AC098826.5, ILK, FXYD1, ZNF705EP, CYP4F24P, REP15, SIGLEC17P,
ZNF415, TRGV4, RP11-849H4.2, RPL23AP51, PFN3, GXYLT1P4, GLYATL1, ADH1A, RPS9P1, RP11-1134I14.2, CRP, STAT4, HAPSTR1, AC092651.1, LRRC37A6P, SMIM3, SP140, RP11-81A22.5, RP11-574E24.3, ZNF729, CTD-2313N18.7, RP11-686G8.1, C3orf80, PCED1B, RCN1,
PDZK1, RP11-322E11.6, AL078584.1, C3orf85, IGHGP, GPM6B, PARG, RP11-211N8.3, SLIT2, FAM90A12, FAM238A, RNY4P13, TCAF2P1, PTPRQ, ZNF550, LILRA3, SSNA1, CACNA1S, AF001550.9, TEX12, GCSHP3, KRT73, KLF17P2, MYCT1, ANTXRLP1,
BP-2189O9.2, PSPC1P1, ADGRE1, KLRC4-KLRK1, OR7E28P, KRT8P47, RP11-404P21.9, RP11-702H23.2, CTD-2651B20.2, ANKRD20A17P, RP11-848G14.2, CCDC179, ACSM5, HPD, RP11-741G21.1, RP11-454P7.3, MT1L, BMS1P21, AC010547.9, PMM2, ANKRD18CP, HSFY2, DDIT4L, RSRC1, OR8T1P,
RP11-605P22.1, SERTM2, DEFB109B, TRPC3, IFITM4P, RPL23AP1, CTD-2104P17.1, OOSP1, ZFP92, OR6F1, DPPA2P4, INPP5B, AC114737.3, SRD5A2, RP11-343C2.7, OR5BK1P, DRC11L, CD101, BMS1P3, CHFR, NR2E3, LDC1P, RP3-511B24.5, SUZ12P1, AC131097.4,
MT1DP, RP11-262H14.11, TRAC, AC004381.8, AC027682.1, RP11-274B21.13, PDZK1P1, SAA4, HHATL, NBPF5P, TRGV1, ORM1, ARL6IP4, CTD-2285G11.1, IMPA1P1, AQP2, AP005242.1, ZNF385B, RP11-58C22.1, TPBGL, PPP1R2P1, NRN1L, TRGV3, RP11-403I13.9, AC010642.2,
BLID, RP11-345P4.6, SFTA3, C5orf67, RBMY2BP, RP11-84A14.6, RP11-369J21.13, TRBV27, RP11-1036E20.7, RP11-65N13.6, RP11-1223D19.1, WHR1B, ACOT6, MYBPC1, ZP3RP, CYP4F25P, AC007389.1, ANTXRL, SIGLEC22P, IGKV1D-33, AC007228.8, CYP4A26P, RP11-23J9.6, GPR79P, RP11-1221G12.2,
RP11-157L3.6, AC007272.3, RP11-885B4.2, AP002884.2, SAA2-SAA4, IGKJ1, RP11-69H7.2, AKR1C8, CLDN34, RP11-141C7.5, HSD3B1, PKD1L3, RP11-15B24.3, RP11-303G3.6, KRTAP5-2, ENPP7P4, HSD3BP5, TRGV2, KRT18P12, NUS1P2, PCBP2P1, AC096579.13, IGKJ2, AC003958.1, KRT41P
